Set: Chorea
Species: Homo sapiens
Database: Harmonizome dataset CTD Gene-Disease Associations
Description: A movement disease characterized by brief, semi-directed, irregular movements that not repetitive or rhythmic, but appear to flow from one muscle to the next. (Human Disease Ontology, DOID_12859)
Link: http://ctdbase.org/detail.go?type=disease&acc=MESH:D002819
Set type: disease
Association: gene-disease associations by manual literature curation
Measurement: association by literature curation

Genes (125):
NKX2-1, CACNA2D2, PRL, DRD2, SLC22A2, KCNH2, FOS, BDNF, CYP3A4, DRD1, CAT, BCL2, BAX, TH, ABCB1, GAD1, MAPK1, CYP2D6, PENK, SLC6A3, CYP1A2, MAPK3, ARC, EGR1, GABRA1,
HTR2C, CASP3, HRH1, ABCG2, TAC1, GAD2, NR3C1, DRD3, FOSB, JUN, CDK5, TNF, HTR2A, PPP1R1B, CRH, CYP2C9, INS, NPY, GRIA2, OPRM1, SOD1, GSTP1, GABRG2, KCNJ6, NOS2,
GRIN2B, RGS4, GABRB2, GRIA1, SLC18A2, HMOX1, INHBE, CYP2C19, GABBR2, CTNNB1, GRM1, DRD4, DUSP1, GNAI2, GRIN2A, MAPK8, GABRB3, IFNG, IL6, GDPD3, AVP, NCAN, RGS2, GRIN1, PRKCE,
FSHB, CCND1, JUNB, CYP2E1, FOSL2, CALM2, PDYN, CNR1, ACHE, NUPR1, DDC, HMGCS1, LHB, SLC6A4, PDE4B, TP53, ADORA2A, GABBR1, DEPP1, CYP2B6, WIPI1, GABRB1, CCL2, TAGLN, DBH,
HOMER1, RELN, FNDC4, IL10, AANAT, IL2, CYP1A1, COMT, SOD2, CREB1, GRIK2, MPO, RGS9, EGR3, TNFSF11, GSK3B, MAOB, HTR1A, KCNJ3, IL18, FABP1, AP1S1, GAL, NTS, NTF3
